Disease: Dystonia, Primary
Species: Homo sapiens
Database: DisGeNET, all sources
UMLS: C0752203
Class: Disease or Syndrome

Score 0.3 or more (7):
- TOR1A (torsin family 1 member A)
- THAP1 (THAP domain containing 1)
- GNAL (G protein subunit alpha L)
- GLRA1 (glycine receptor alpha 1)
- ALDH5A1 (aldehyde dehydrogenase 5 family member A1)
- PRKRA (protein activator of interferon induced protein kinase EIF2AK2)
- KMT2B (lysine methyltransferase 2B)

Score below 0.1, mostly text-mined (12):
- TUBB4A (tubulin beta 4A class IVa)
- BDNF (brain derived neurotrophic factor)
- SGCE (sarcoglycan epsilon)
- PRRT2 (proline rich transmembrane protein 2)
- APOE (apolipoprotein E)
- ATP1A3 (ATPase Na+/K+ transporting subunit alpha 3)
- GCH1 (GTP cyclohydrolase 1)
- LRP2 (LDL receptor related protein 2)
- MCF2L (MCF.2 cell line derived transforming sequence like)
- CIZ1 (CDKN1A interacting zinc finger protein 1)
- SLC30A10 (solute carrier family 30 member 10)
- VPS16 (VPS16 core subunit of CORVET and HOPS complexes)
